AC005559.3
Homo sapiens, miEAA, NPInter mature

microRNAs (6):
hsa-miR-326, hsa-miR-760, hsa-miR-330-3p, hsa-miR-501-3p, hsa-miR-155-3p, hsa-miR-532-3p
